# eye development

Organism: Rattus norvegicus
Source: Gene Ontology annotations
Aspect: biological process
Further genes annotated only to more specific terms: 428
Evidence codes: IBA biological aspect of ancestor; IEA electronic annotation; IEP expression pattern; ISO sequence orthology; ISS sequence or structural similarity

The process whose specific outcome is the progression of the eye over time, from its formation to the mature structure. The eye is the organ of sight.

Genes annotated directly (10):
- Rab18 (RAB18, member RAS oncogene family): involved in, ISS
- Pbx4 (PBX homeobox 4): involved in, IBA
- Sipa1l3 (signal-induced proliferation-associated 1 like 3): involved in, ISS; IEA; ISO
- Cst3 (cystatin C): involved in, IEP PMID:11431459
- Frem2 (FRAS1 related extracellular matrix 2): acts upstream of or within, ISO | involved in, IEA; ISO
- Six6 (SIX homeobox 6): involved in, IBA
- Foxe3 (forkhead box E3): acts upstream of or within, ISO | involved in, ISS; IEA; ISO
- Six3 (SIX homeobox 3): acts upstream of or within, ISO | involved in, ISO
- Rs1 (retinoschisin 1): involved in, IEA
- Meis2 (Meis homeobox 2): acts upstream of or within, ISO | involved in, IBA

Genes annotated directly: involved in, IEA; ISO (13):
- Abcb5 (ATP binding cassette subfamily B member 5)
- Bmp6 (bone morphogenetic protein 6)
- Bmp7 (bone morphogenetic protein 7)
- Mab21l1 (mab-21 like 1)
- Mab21l2 (mab-21 like 2)
- Pmel (premelanosome protein)
- Pxdn (peroxidasin)
- Rbp4 (retinol binding protein 4)
- Sh3pxd2b (SH3 and PX domains 2B)
- Slc39a5 (solute carrier family 39 member 5)
- Smoc1 (SPARC related modular calcium binding 1)
- Tyrp1 (tyrosinase-related protein 1)
- Zdhhc16 (zDHHC palmitoyltransferase 16)

Genes annotated directly: involved in, ISO (8):
Adamts18, Atf6, Bloc1s3, Fgf9, Gdf3, Mug6, Sall2, Sox2

Genes annotated directly: acts upstream of or within, ISO (12):
Bbs7 Bmpr1b Cryga Crygb Crygc Crygd Fkrp Foxc1 Hmgb1 Hsf4 Ift88 Ints15

Genes annotated directly: involved in, ISS; ISO (4):
Chrdl1 Fzd5 Smg9 Tgfb2

Shown not to apply (1):
Bmp4

Identifier: GO:0001654
Parent terms: is a sensory organ development; part of visual system development
Child terms with annotated genes: camera-type eye development (430); eye morphogenesis (188)
